growth hormone receptor complex
Mus musculus, Gene Ontology annotations

A receptor complex that consists of two identical subunits and binds growth hormone.

Identifier: GO:0070195
Parent terms: is a signaling receptor complex
Aspect: cellular component
Evidence codes: IBA biological aspect of ancestor; ISO sequence orthology

Genes annotated directly (2):
- Gh (growth hormone): part of, ISO
- Ghr (growth hormone receptor): part of, IBA; ISO
